Organism: Xenopus tropicalis
Source: Gene Ontology annotations
Aspect: molecular function
Evidence codes: IBA biological aspect of ancestor

Genes annotated directly (3):
- crh (corticotropin releasing hormone): enables, IBA
- crh.2 (corticotropin releasing hormone gene 2): enables, IBA
- gnao1 (G protein subunit alpha o1): enables, IBA

GO term: corticotropin-releasing hormone receptor 1 binding
Binding to a corticotropin-releasing hormone receptor 1 (CRHR1). CRHR1 is the major subtype in the pituitary corticotroph, and mediates the stimulatory actions of corticotropin-releasing hormone on corticotropin hormone secretion. CRHR1 are also located in cortical areas of the brain, cerebellum and limbic system.
Identifier: GO:0051430
Synonyms: CRHR1 binding; type 1 corticotropin releasing factor receptor binding; type 1 corticotropin-releasing factor receptor binding
Parent terms: is a corticotropin-releasing hormone receptor binding
